Transcription factor: ZNF605 (zinc finger protein 605)
Species: Homo sapiens
Database: ChEA3 tissue library, lung
Content: genes co-expressed with the factor in samples of this tissue

Co-expressed genes (300):
PAPOLB, ZC3H8, ZNF536, C1orf94, AMMECR1L, AP000357.4, RPS4XP3, UBE2M, ATG4A, RP11-435I10.4, RP11-34P1.1, GLIS1, ADAM29, GOLGA8G, TAF1, RP11-133K1.1, TTC8, TARM1, FUT2BP, TMEM233, ALG3, CALCB, HAP1, RP11-112J1.1, USP3,
RP11-74C1.2, PLD4, COX15, ANKFN1, HMGB1P8, PAQR7, ZNF701, C1orf159, RIMKLA, CTD-2521M24.4, PLA2G5, PDE4C, MPPE1, FBXO24, RP11-286N22.8, CFAP74, CABLES2, KCTD19, GPR82, CYP3A43, YY2, CNOT6, USP6, PPHLN1, SCAND2P,
LYRM4, RPL15P2, CFAP97D1, RP11-153I24.5, RP11-15G8.1, GPAT3, CLGN, VTI1A, SMARCD3, SMG1P7, BORCS7, COX6A1P2, RPS3AP44, MBD3, RP11-819M15.2, PRKAG2, NTPCR, POLD4, SLC13A5, LUC7L, STOML1, RP11-889L3.1, ZNF383, RP11-111H13.1, KCNJ10,
BCAS4, ZNF674, GOT1, ZNF445, PALB2, TPTE2P2, C22orf39, ACOT7, FAH, RPL23AP87, ZNF785, WFDC8, NIBAN3, RP13-130D24.1, MYCBPAP, CATSPERG, SKA1, LPP, PFN1P2, ATG10, GREB1, RUNDC1, WTIP, CTD-2528L19.3, TFDP2,
AGMO, DND1, UQCRHL, SSBP2, WBP4, LINC03042, SMUG1, PKD1L2, FAM153CP, CSPG4P12, CCDC162P, CA5A, INTS3, ZNF766, SPOP, XKR4, SPRTN, FBXL8, RPL32P3, KCNJ12, SLITRK5, ZNF620, ASB18, SLC35E3, ZNF470,
RP11-111M22.2, EIF1AX, C3orf70, FZD3, ASB3, SESN2, BNIP3P37, TRMT10B, A1CF, GOSR2, PLA2G10, EIF1AXP1, TYW5, AC090498.1, NOS1, POLR3E, ZNF891, ZNF490, CCDC122, ZNF716, ZNF200, DNAAF4, MCF2L2, ACBD7, KCNB1,
ZNF773, CABP4, RP11-864N7.2, CCDC90B, ZNF675, XIAP, OPA3, RP11-331G2.6, FAM111B, RPS6KA5, RNF115, RYR3, ZNF8, C5AR2, BLOC1S6, TSEN15, DBT, STXBP4, RAB21, GAL3ST4, ZNF493, CSAD, SEPTIN14, SMAD9, RASGRP3,
INO80B, ZNF7, SLC35E4, ITSN1, RP11-307A17.2, RP11-226E21.4, IPO5P1, ZNF793, RPL10AP6, ISG20L2, ZNF280D, KIAA2012, RPL12P38, EOLA2, SGO2, AC008565.1, ZNF765, IRGQ, SLC26A8, DNAH10OS, TBC1D32, CCDC9B, GTF2IP7, GPALPP1, TSSC2,
L2HGDH, RASD2, CEP41, GNRHR2, TTPAL, ZRANB1, PLA2G2C, FAM227A, ZNF519, C2CD3, ACOT11, FEM1A, CYB5R5, CSRP3, GTF2IP11, IRAK1BP1, RAB22A, YIPF4, GK5, PFAS, C15orf40, TCEANC2, PCDHA4, MPV17L, CCDC171,
MGAT4C, TMEM212, EFCAB12, POTEI, ACSM2B, GEMIN6, ARMC10, MRPL47, RPUSD3, SULT1B1, KRT42P, KLHL33, LINC02210, TBC1D8B, TAF8, NOPCHAP1, AC012454.4, MAB21L3, KCNV1, ZNF562, RP11-10O17.1, KPNA5, ZNF273, HERC2P8, PDE6A,
PACRGL, FRK, CCDC125, HERC2P5, CYSLTR1, ABCA9, ACSL6, FTO, FSIP2, METTL21A, RP11-153M7.3, TMEM182, MIPOL1, KIR3DX1, CCNB3P1, ZNF426, GABRG3, SFPQ, KIAA1328, PGM5P2, ADAMTSL3, XPNPEP3, EYS, TMEM45A, SLC27A5,
GYG2P1, AC008072.1, ORC4, TCEAL4, ZNF667, ZNF670-ZNF695, HTN1, C4orf36, INO80C, ZNF850, GRIN2B, ZNF788P, MRTO4, RAD51D, CRYBB2P1, CYP3A5, FAM241A, ALG11, OPHN1, ZNF506, WDPCP, GTF2IP13, MND1, CFAP54, XKR9
